# arrhythmogenic biventricular cardiomyopathy

Organism: Rattus norvegicus
Source: Alliance of Genome Resources disease annotations
Evidence codes: IEA electronic annotation

An intrinsic cardiomyopathy characterized by hypokinetic, non-dilated, fibrotic or fibrofatty replacement in both the left and right ventricular myocardium, with ventricular arrhythmias with left and right bundle branch block patterns.

Associated genes (1):
- Pln (phospholamban): implicated via orthology, IEA based on pln1 (Dre)

Identifier: DOID:0070535
Synonyms: biventricular ACM
Parent terms: is a intrinsic cardiomyopathy
